response to vitamin d
Homo sapiens, Harmonizome dataset GO Biological Process Annotations 2015

Any process that results in a change in state or activity of a cell or an organism (in terms of movement, secretion, enzyme production, gene expression, etc.) as a result of a vitamin D stimulus. (Gene Ontology, GO_0033280)

Link: http://amigo.geneontology.org/amigo/term/GO:0033280
Set type: biological process

Genes (19):
PTGS2, TGFB1, BMP7, STC2, CXCL10, IL15, AQP3, TNC, SFRP1, ALPL, CYP24A1, PTH, STC1, ITGB1, CDKN2D, TRIM25, BGLAP, SPP1, CYP27B1
